Macrophages, Diaphragm
Mus musculus, singleCellBase

Papers: Single-cell transcriptomics of 20 Mouse organs creates a Tabula Muris
Tissue: Diaphragm

Markers, PMID 30283141 (3):
- Itgam (integrin alpha M)
- C1qa (complement component 1, q subcomponent, alpha polypeptide)
- Fcer1g (Fc receptor, IgE, high affinity I, gamma polypeptide)
